POM121C
Homo sapiens, miEAA, NPInter mature

microRNAs (50):
hsa-miR-1225-3p, hsa-miR-1246, hsa-miR-125a-3p, hsa-miR-125b-5p, hsa-miR-1262, hsa-miR-1290, hsa-miR-1302, hsa-miR-1305, hsa-miR-1306-3p, hsa-miR-132-3p, hsa-miR-133b, hsa-miR-149-3p, hsa-miR-212-5p, hsa-miR-218-2-3p, hsa-miR-223-3p, hsa-miR-297, hsa-miR-29a-5p, hsa-miR-29b-2-5p, hsa-miR-30a-3p, hsa-miR-30b-3p, hsa-miR-30c-1-3p, hsa-miR-30d-3p, hsa-miR-30e-3p, hsa-miR-3138, hsa-miR-3148,
hsa-miR-3159, hsa-miR-32-3p, hsa-miR-324-3p, hsa-miR-328-3p, hsa-miR-331-3p, hsa-miR-34a-3p, hsa-miR-34c-5p, hsa-miR-370-3p, hsa-miR-375-3p, hsa-miR-4298, hsa-miR-431-5p, hsa-miR-4319, hsa-miR-449a, hsa-miR-449b-3p, hsa-miR-4676-3p, hsa-miR-584-5p, hsa-miR-659-3p, hsa-miR-6866-3p, hsa-miR-6893-3p, hsa-miR-760, hsa-miR-874-3p, hsa-miR-877-3p, hsa-miR-885-3p, hsa-miR-9-5p, hsa-miR-98-5p
